regulation of Toll signaling pathway
Caenorhabditis elegans, Gene Ontology annotations

Any process that modulates the frequency, rate or extent of the Tl signaling pathway.

Identifier: GO:0008592
Synonyms: regulation of Tl signaling pathway; regulation of Tl signalling pathway; regulation of Toll signalling pathway
Parent terms: is a regulation of signal transduction
Regulates: regulates Toll signaling pathway
Aspect: biological process
Evidence codes: IEA electronic annotation

Genes annotated directly (1):
- peli-1 (Protein pellino): involved in, IEA
